regulation of JNK cascade
Danio rerio, ZFIN single-gene phenotypes, by affected structure or process

Any process that modulates the frequency, rate or extent of signal transduction mediated by the JNK cascade.

Identifier: GO:0046328
Parent terms: is a regulation of MAPK cascade
Regulates: regulates JNK cascade
Aspect: biological process

Genes whose perturbation gives this phenotype (1):
- mapk8ip3 (mitogen-activated protein kinase 8 interacting protein 3): (decreased process quality) mapk8ip3<nl7/nl7>; nl1Tg ZDB-PUB-130402-5
